GO term: medium-chain fatty acid omega-1 hydroxylase activity
Species: Bos taurus
Database: Gene Ontology annotations
Description: Catalysis of the reaction: an (omega-1)-ethyl medium-chain fatty acid + O2 + reduced [NADPH-hemoprotein reductase] = an (omega-1)-hydroxy-medium-chain fatty acid + H+ + H2O + oxidized [NADPH-hemoprotein reductase. A medium-chain fatty acid has an aliphatic tail containing 6 to 12 carbons.
Identifier: GO:0120503
Parent terms: is a fatty acid omega-1 hydroxylase activity
Aspect: molecular function
Evidence codes: IEA electronic annotation

Genes annotated directly (1):
- CYP4B1 (cytochrome P450 family 4 subfamily B member 1): enables, IEA
